Gene list: tap63
Species: Homo sapiens
Database: Harmonizome dataset GeneRIF Biological Term Annotations
Set type: biological term
Association: gene-biological term associations from literature-supported statements describing functions of genes
Measurement: association by literature curation

Genes (30):
PLK1, TP73, MIR30C2, DICER1, MIF, MIR21, TACSTD2, TP53, JUN, CASP3, NFKB1, PIK3CA, TRAF4, MIR133B, GLS2, MIR30B, AFP, HPGD, CD44, MIR155, MIR30C1, TBPL1, CD74, ITGA6, CXCL8,
SMAD3, TP63, SMAD2, PPARG, ITGA4
